# Osteomyelitis

Organism: Homo sapiens
Source: Harmonizome dataset DISEASES Text-mining Gene-Disease Association Evidence Scores 2025
Set type: disease
Association: gene-disease associations from automated text-mining of biomedical literature
Measurement: association by text-mining

A bone inflammation disease that results_from infection located_in bone and located_in bone marrow. (Experimental Factor Ontology, EFO_0003102)

Genes (587):
CRP PSTPIP2 LPIN2 TNFSF11 IL1B TNF PPP3CA IL6 BMP2 ALB IL1RN BGLAP IL1A IFNG PSTPIP1 CLCN7 RUNX2 CD4 FBLIM1 IL10 CTSK ACP5 FN1 NUCB1 IBSP
TNFRSF11B GUK1 INS CAMP SPP1 PTH TLR2 IL17A NLRP3 MEFV CXCL8 ERVFRD-1 ERV3-1 HSPD1 CASP1 TGFB1 SETBP1 GPT ERVW-1 CD1A IFNGR1 LTF PLK4 CD1E CD1B
CD8A TLR4 TCIRG1 IL4 CD1C BMP7 NFATC1 EDNRB CSF3 NOD2 IL18 CD1D F2 MYD88 SP7 IL1R1 NR4A1 OSTM1 SERPINH1 DEFB103A CCL2 MVK IL36RN FGF2 STAT1
PRTN3 IL2 CYBB IL12RB1 PTPRC CSF2 MPO TNFRSF1A ALPL CD68 IL19 IL36R CD207 UBAC1 CKM TPI1 CKMT2 FGF7 CKMT1B CKB TNFRSF11A CD34 IFNGR2 SOST CCL3
NFKB1 ITGAM F3 MAS1 VTN MMP9 PIK3C2A ATP12A ATP4A FUT2 PLPP2 CD19 FGF18 CLPP DCSTAMP FGF16 CSF1 FGF22 FGF10 FGF20 FGF6 FGF17 FGF5 NLRC4 FGF9
FGF3 FGF4 SNX10 NCF2 FGF8 FOS PLEKHM1 DEFB4A CARD14 MSRA NCF1 IRAK4 ELN NCF4 ACE C3 IL13 VWF GLS2 CYBA GAPDH STAT3 CXCL10 MYOM2 NLRP12
PECAM1 CASP8 IGF1 PLG LPIN3 IFNA1 EPHX2 IKBKG C5AR1 GPT2 CCL5 PXDN TLR9 PXDNL CARD9 NGF PLPP3 NTRK1 SPARC HP ELANE FDPS COL1A1 LPIN1 SPX
TRAF6 AKT1 VIM GPKOW CTSG PRDM12 EPHA4 CD99 JUN CXCL1 DOCK8 EDNRA CYBC1 TTR CCK FUT4 TNFRSF8 SYNJ2BP AIM2 CLPX PYCARD SAA1 NFKBIA FPR2 TLR1
GSDMD NLRP1 FCGR3B ITGB2 CLEC7A ENG CD248 BTK IFNB1 SPTLC1 ACTB EGF TLR3 CTNNB1 FCGR3A SAA2 IL11 ICAM1 CD40 IL22 SDC1 DEFB4B EPO GMDS SELENOK
RIPK3 MME CA2 HTN3 CXCL12 IL5 BCL2 CD86 RETREG1 PTGS2 LRP5 MMP1 FOXP3 NCAM1 CCL4 SH3BP2 HIF1A CD40LG CD99L2 TP53 CD79A ADAM10 CD163 CAVIN2 TXNDC12
SELENOO THY1 CASP3 RNASE7 C5AR2 CCR5 IL1RAP DKK1 FGF13 BCL6 IL7 BMP4 IFNA2 CTRB2 SELL DFFA CALCR SRC TAC1 CTRB1 CXCR4 TLR6 RIPK1 CCDC6 SIGLEC9
CCL11 TYK2 GUCY2D SPEG CBS ADA CHIT1 SYK RAG1 MLKL CD80 CXCL2 TLR5 ISG15 MTOR ALPG MMP13 GALNT3 SLC11A1 PIK3CD WAS CD44 VCAM1 DUSP5 ELP1
ARG1 PLCG2 LPP TNFAIP3 ALPI ATP6V0D2 IRF8 TGFB3 TRIP10 MBL2 MMP3 EWSR1 FGF23 CXCR2 CYP3A4 OPRM1 PDE6B FGR NT5E PTHLH PIK3CA FES HAMP SAA2-SAA4 IL3
IL17F ALPP ANXA5 IL33 CEACAM8 CSF1R MB PIK3CG JAK1 TIMP1 FERMT3 PIK3CB ESX1 AOC3 CD5 CXCL9 REL WNK1 NDUFA9 CCL20 IL38 DSG1 CD2 TBL1X CCR2
FCGR1A BMP6 COL1A2 KRT10 KCNIP1 CLPB SELE LCN2 RIPK2 IL15 DEFB1 GNAS CLEC6A CALML3 CALML5 TLR7 IL12RB2 DHRS2 CALM3 CALML6 CALML4 SAA4 NLRP6 SCN9A PAX5
OSCAR PSMB8 PLAT RAD51 CD38 TARS1 GGPS1 ANO5 MRC1 IL9 IFNA17 CYP51A1 PF4 POMC MAPK3 SELP LYST IFNA21 ACR FOLH1 BCL10 KIT TIRAP NOD1 IFNA10
MMP2 MMP8 IFNA6 IFNA8 IFNA5 IFNA13 ADCY10 GDF2 ACAN IFNA4 IFNA7 IFNA16 IFNA14 SLC5A2 NOS2 DNAH8 ADA2 STAT5B SERPINC1 ITGAX HTRA1 AP1S3 CHUK FBL IL18BP
FCGR2A GATA2 OCSTAMP JPH2 CLEC4E CD27 CTLA4 KLK3 IL36B RELA CP DEFA1B C4A PTX3 S100A9 MYC SERPINF2 POU3F1 IFIH1 PRF1 NUMB JAK3 HBB RBCK1 OGN
EGFR CYP2C19 B2M ESR1 LGALS3 HABP2 POLR2B KNG1 CDC27 NUMBL DNTT CCR7 BRD3 STING1 SLC29A3 CR2 CEACAM5 DPP4 CXCR1 EDN1 FGF1 CTSS PPARG HLA-B WNT3A
HMOX1 MATN1 CHI3L1 AZU1 WDR1 JAK2 LIF AVP LTA NOS3 LACC1 S100A12 NLRP7 ATL3 PIGW IL23R GPX6 GPX8 GPX5 DCD SPI1 GPX7 CXCL5 CD274 RAG2
SELENON FASLG MSRB1 MALT1 CDK2AP1 ITGA2B GPX2 SOX9 F9 SRA1 CD28 ALK ANGPT1 GCG ZNF341 PPIG IL6R GPX3 SCARB2 P2RX7 IL7R CTSB TGFA BAX NPPB
C1S CNEP1R1 HLA-DRB1 STAT2 ITGB1 CD36 LRBA IFNAR1 GJA1 SERPINE1 GK2 RELB ENO2 PTPN12 IL37 RNASEH2C OTULIN FPR1 ACE2 GSDMA LRRK1 GK WNT10B HMGB1 DUOX1
CYP2C9 C4B SPN IRAK1 ITGAV CEACAM6 SCN11A CFP STAT4 CYCS H3-3B LEMD3 IRF3 FADD OXA1L ARG2 SCARB1 RAC2 NOG RHOA RNASEH2B MDH2 HGF GLB1 IL17RA
DHFR KRT7 CD59 ATL1 RNASEH2A LEP TRIM21 IKBKB SGTB DENND2B NFKB2 DHFR2
